GO term: piRNA transcription
Species: Canis lupus familiaris
Database: Gene Ontology annotations
Description: The cellular synthesis of Piwi-interacting RNA piRNAs, a class of 24- to 30-nucleotide RNA derived from repeat or complex DNA sequence elements and processed by a Dicer-independent mechanism.
Identifier: GO:0140541
Synonyms: Piwi-associated RNA transcription; PIWI-interacting RNA transcription
Parent terms: is a DNA-templated transcription
Aspect: biological process
Evidence codes: IBA biological aspect of ancestor

Genes annotated directly (1):
- BTBD18 (BTB domain containing 18): involved in, IBA
